microRNA set: GO0048844 artery morphogenesis
Species: Homo sapiens
Database: miEAA, miRWalk GO mature

microRNAs (82):
- hsa-let-7b-5p
- hsa-let-7c
- hsa-let-7c-5p
- hsa-let-7d-5p
- hsa-let-7e-5p
- hsa-miR-100-5p
- hsa-miR-101-3p
- hsa-miR-103a-3p
- hsa-miR-106a-5p
- hsa-miR-106b-5p
- hsa-miR-107
- hsa-miR-10a-5p
- hsa-miR-10b-5p
- hsa-miR-1180-3p
- hsa-miR-1236-3p
- hsa-miR-124-3p
- hsa-miR-125a-5p
- hsa-miR-125b-5p
- hsa-miR-126-3p
- hsa-miR-128-3p
- hsa-miR-133a-3p
- hsa-miR-134-5p
- hsa-miR-140-5p
- hsa-miR-142-3p
- hsa-miR-145-5p
- hsa-miR-147a
- hsa-miR-150-5p
- hsa-miR-15a-5p
- hsa-miR-15b-5p
- hsa-miR-16-5p
- hsa-miR-17-5p
- hsa-miR-192-5p
- hsa-miR-193b-3p
- hsa-miR-195-5p
- hsa-miR-199b-5p
- hsa-miR-200b-3p
- hsa-miR-200c-3p
- hsa-miR-204-5p
- hsa-miR-205-5p
- hsa-miR-20a-3p
- hsa-miR-20a-5p
- hsa-miR-20b-5p
- hsa-miR-21-5p
- hsa-miR-210-3p
- hsa-miR-215-5p
- hsa-miR-216a-5p
- hsa-miR-217-5p
- hsa-miR-222-3p
- hsa-miR-23a-3p
- hsa-miR-25-3p
- hsa-miR-26b-5p
- hsa-miR-296-3p
- hsa-miR-29b-3p
- hsa-miR-29c-3p
- hsa-miR-302d-3p
- hsa-miR-324-5p
- hsa-miR-330-3p
- hsa-miR-335-5p
- hsa-miR-34a-5p
- hsa-miR-34b-3p
- hsa-miR-34b-5p
- hsa-miR-361-5p
- hsa-miR-370-3p
- hsa-miR-372-3p
- hsa-miR-373-3p
- hsa-miR-378a-3p
- hsa-miR-383-5p
- hsa-miR-424-5p
- hsa-miR-484
- hsa-miR-503-5p
- hsa-miR-504-5p
- hsa-miR-520g-3p
- hsa-miR-520h
- hsa-miR-524-5p
- hsa-miR-744-5p
- hsa-miR-760
- hsa-miR-877-5p
- hsa-miR-9-5p
- hsa-miR-92a-3p
- hsa-miR-93-5p
- hsa-miR-940
- hsa-miR-98-5p
